extrinsic component of phagophore assembly site membrane
Bos taurus, Gene Ontology annotations

The component of the phagophore assembly site membrane consisting of gene products and protein complexes that are loosely bound to one of its surfaces, but not integrated into the hydrophobic region.

Identifier: GO:0097632
Synonyms: extrinsic to phagophore assembly site membrane
Parent terms: is a extrinsic component of organelle membrane; part of phagophore assembly site membrane
Aspect: cellular component
Evidence codes: IBA biological aspect of ancestor; IEA electronic annotation

Genes annotated directly (1):
- ATG14 (autophagy related 14): is active in, IBA | located in, IEA
